Organism: Homo sapiens
Source: Harmonizome dataset Pathway Commons Protein-Protein Interactions
Set type: interacting protein
Association: protein-protein associations from low-throughput or high-throughput protein-protein interaction data
Measurement: association by data aggregation

Genes (1):
- UBC (ubiquitin C)

Set: WFDC8
WAP four-disulfide core domain 8. This gene encodes a member of the WAP-type four-disulfide core (WFDC) domain family. The WFDC domain, or WAP signature motif, contains eight cysteines forming four disulfide bonds at the core of the protein, and functions as a protease inhibitor. The encoded protein contains a Kunitz-inhibitor domain, in addition to three WFDC domains. Most WFDC genes are localized to chromosome 20q12-q13 in two clusters: centromeric and telomeric. This gene belongs to the telomeric cluster. Two alternatively spliced transcript variants have been found for this gene, and they encode the same protein. [provided by RefSeq, Jul 2008] (NCBI Entrez Gene Database, 90199)
Link: http://www.ncbi.nlm.nih.gov/gene/90199
